Organism: Mus musculus
Source: miEAA, miRWalk Organs mature

microRNAs (1):
- mmu-miR-130a-3p

microRNA set: Aorta Thoracic
